Organism: Homo sapiens
Source: DisGeNET, all sources
Class: Congenital Abnormality

Score 0.3 or more (2):
SHH SMO

Score 0.1 to 0.3 (30):
GLI3, MEGF8, FGF10, FGFR3, FGFR2, FLNA, PDE6D, RAD51, CDC45, OFD1, KIAA0586, KIAA0753, COLEC10, PUF60, CILK1, C2CD3, TCTN3, INTU, TMEM216, IFT57, DYNC2I1, SALL4, ZSWIM6, CPLANE1, NEK9,
IFT43, CEP120, FAM149B1, CTU2, KIF7

Score below 0.1, mostly text-mined (18):
LMBR1 ETV4 ETV5 GATA6 MNX1 HNRNPU HPD KMT2A MSX1 PITX1 TULP3 CCN6 FBXW11 AGO2 VSX1 LINC00244 NOM1 SHFM3

Disease: Radial polydactyly
UMLS: C0345354
